Organism: Homo sapiens
Source: Rat Genome Database Pathway Ontology annotations
Evidence codes: IEA electronic annotation; ISO sequence orthology

Genes annotated directly (1):
- ALOX15 (arachidonate 15-lipoxygenase): ISO PMID:17940120

Genes annotated directly: IEA from KEGG (43):
- CD80 (CD80 molecule)
- CPE (carboxypeptidase E)
- HLA-DRB5 (major histocompatibility complex, class II, DR beta 5)
- HLA-B (major histocompatibility complex, class I, B)
- FAS (Fas cell surface death receptor)
- IL12B (interleukin 12B)
- HLA-F (major histocompatibility complex, class I, F)
- HLA-DPB1 (major histocompatibility complex, class II, DP beta 1)
- GAD1 (glutamate decarboxylase 1)
- HLA-A (major histocompatibility complex, class I, A)
- HLA-DRB1 (major histocompatibility complex, class II, DR beta 1)
- IFNG (interferon gamma)
- HLA-DMB (major histocompatibility complex, class II, DM beta)
- HLA-DPA1 (major histocompatibility complex, class II, DP alpha 1)
- IL12A (interleukin 12A)
- ICA1 (islet cell autoantigen 1)
- HLA-DOB (major histocompatibility complex, class II, DO beta)
- LTA (lymphotoxin alpha)
- HSPD1 (heat shock protein family D (Hsp60) member 1)
- FASLG (Fas ligand)
- HLA-DQA1 (major histocompatibility complex, class II, DQ alpha 1)
- GZMB (granzyme B)
- PTPRN2 (protein tyrosine phosphatase receptor type N2)
- GAD2 (glutamate decarboxylase 2)
- HLA-DRB4 (major histocompatibility complex, class II, DR beta 4)
- HLA-C (major histocompatibility complex, class I, C)
- IL1B (interleukin 1 beta)
- HLA-DRA (major histocompatibility complex, class II, DR alpha)
- INS (insulin)
- HLA-E (major histocompatibility complex, class I, E)
- IL1A (interleukin 1 alpha)
- HLA-DOA (major histocompatibility complex, class II, DO alpha)
- HLA-G (major histocompatibility complex, class I, G)
- HLA-DQA2 (major histocompatibility complex, class II, DQ alpha 2)
- HLA-DMA (major histocompatibility complex, class II, DM alpha)
- PTPRN (protein tyrosine phosphatase receptor type N)
- TNF (tumor necrosis factor)
- CD28 (CD28 molecule)
- PRF1 (perforin 1)
- IL2 (interleukin 2)
- HLA-DQB1 (major histocompatibility complex, class II, DQ beta 1)
- HLA-DRB3 (major histocompatibility complex, class II, DR beta 3)
- CD86 (CD86 molecule)

Pathway: type 1 diabetes mellitus pathway
Diabetes mellitus is characterized by abnormally high levels of glucose in the blood. Hereditary and environmental factors are likely contributors but the exact mechanisms are not well understood. The type 1 diabetes mellitus pathway involves alterations in immune response pathways resulting in destruction of the insulin-producing beta cells.
Identifier: PW:0000239
Synonyms: IDDM pathway; insulin-dependent diabetes mellitus pathway
Parent terms: is a diabetes mellitus pathway; is a immune system disease pathway
